superpathway of purine nucleosides salvage
Saccharomyces cerevisiae, YeastCyc, ConsensusPathDB

Genes (9):
- APT1 (adenine phosphoribosyltransferase APT1)
- ADO1 (adenosine kinase)
- XPT1 (xanthine phosphoribosyltransferase)
- AMD1 (AMP deaminase)
- GUD1 (guanine deaminase)
- AAH1 (adenine deaminase)
- PNP1 (purine-nucleoside phosphorylase)
- HPT1 (hypoxanthine phosphoribosyltransferase)
- APT2 (adenine phosphoribosyltransferase APT2)
